# response to L-glutamate

Organism: Homo sapiens
Source: miEAA, miRPathDB GO Biological process mature

microRNAs (2):
hsa-miR-4526 hsa-miR-3660
